# SMARCB1 (SWI/SNF related BAF chromatin remodeling complex subunit B1)

Organism: Homo sapiens
Source: TransmiR v3, ChIP-seq

Level 1: binding at a predicted promoter (107):
hsa-mir-6724-4, hsa-mir-10393, hsa-mir-6076, hsa-mir-3173, hsa-mir-5188, hsa-mir-1243, hsa-mir-3198-2, hsa-mir-4451, hsa-mir-302a, hsa-mir-2682, hsa-mir-3605, hsa-mir-1302-10, hsa-mir-142, hsa-mir-4465, hsa-mir-4521, hsa-mir-135b, hsa-mir-181b-1, hsa-let-7c, hsa-mir-5705, hsa-mir-551a, hsa-mir-629, hsa-mir-3193, hsa-mir-302b, hsa-mir-5572, hsa-mir-181a-1,
hsa-mir-1469, hsa-mir-8086, hsa-mir-9-3, hsa-mir-9902-1, hsa-mir-6724-1, hsa-mir-7-3, hsa-mir-6724-3, hsa-mir-589, hsa-mir-5087, hsa-mir-455, hsa-mir-8082, hsa-mir-6077, hsa-mir-760, hsa-mir-6724-2, hsa-mir-10396b, hsa-mir-3137, hsa-mir-4761, hsa-mir-4425, hsa-mir-4644, hsa-mir-548s, hsa-mir-6872, hsa-mir-6731, hsa-mir-5700, hsa-mir-302c, hsa-mir-5684,
hsa-mir-367, hsa-mir-7107, hsa-mir-5704, hsa-mir-1304, hsa-mir-3675, hsa-mir-548o, hsa-mir-3648-1, hsa-mir-4298, hsa-mir-548ap, hsa-mir-3926-2, hsa-mir-4301, hsa-mir-4526, hsa-mir-125b-2, hsa-mir-1908, hsa-mir-646, hsa-mir-548h-4, hsa-mir-548ac, hsa-mir-1538, hsa-mir-12136, hsa-mir-320c-1, hsa-mir-3143, hsa-mir-4525, hsa-mir-4672, hsa-mir-9898, hsa-mir-302d,
hsa-mir-4452, hsa-mir-1303, hsa-mir-10401, hsa-mir-5190, hsa-mir-211, hsa-mir-361, hsa-mir-4292, hsa-mir-1248, hsa-mir-6090, hsa-mir-5093, hsa-mir-8089, hsa-mir-7850, hsa-mir-99a, hsa-mir-203b, hsa-mir-4429, hsa-mir-4787, hsa-mir-6843, hsa-mir-4513, hsa-mir-7847, hsa-mir-6740, hsa-mir-3681, hsa-mir-6859-2, hsa-mir-10396a, hsa-mir-548z, hsa-mir-10526,
hsa-mir-4530, hsa-mir-4638, hsa-mir-125b-1, hsa-mir-3648-2, hsa-mir-6505, hsa-mir-1293, hsa-mir-6073

Level 2: binding at a promoter supported by high-throughput data (29):
hsa-mir-6514, hsa-mir-548aw, hsa-mir-203a, hsa-mir-3119-2, hsa-mir-1253, hsa-mir-6779, hsa-mir-4512, hsa-mir-4259, hsa-mir-582, hsa-mir-5695, hsa-mir-6766, hsa-mir-30c-1, hsa-mir-4756, hsa-mir-554, hsa-mir-6723, hsa-mir-4435-1, hsa-mir-4435-2, hsa-mir-100, hsa-let-7a-2, hsa-mir-4485, hsa-mir-4458, hsa-mir-612, hsa-mir-30e, hsa-mir-6859-3, hsa-mir-4436b-1,
hsa-mir-3158-1, hsa-mir-5692b, hsa-mir-6866, hsa-mir-21
